Organism: Mus musculus
Source: miEAA, GO Annotations indirect mature

microRNAs (5):
mmu-miR-466i-5p, mmu-miR-466d-5p, mmu-miR-134-5p, mmu-miR-466l-5p, mmu-miR-466k

microRNA set: negative regulation of cell adhesion involved in substrate-bound cell migration (GO:0006933)
